GO term: internode region of axon
Species: Xenopus tropicalis
Database: Gene Ontology annotations
Description: An axon part that is located between the nodes of Ranvier and surrounded by compact myelin sheath.
Identifier: GO:0033269
Synonyms: internode
Parent terms: is a cellular anatomical structure; part of main axon
Aspect: cellular component
Evidence codes: IBA biological aspect of ancestor

Genes annotated directly (1):
- ermn (ermin): is active in, IBA
